GO0031994 insulin like growth factor i binding
Rattus norvegicus, miEAA, miRWalk GO mature

microRNAs (3):
rno-miR-133b-3p, rno-miR-320-3p, rno-miR-378a-3p
